sterol binding
Rattus norvegicus, Gene Ontology annotations

Binding to a sterol, a steroid containing a hydroxy group in the 3 position, closely related to cholestan-3-ol.

Identifier: GO:0032934
Parent terms: is a steroid binding
Child terms with annotated genes: oxysterol binding (14); cholesterol binding (48)
Aspect: molecular function
Evidence codes: IBA biological aspect of ancestor; IEA electronic annotation; ISO sequence orthology; ISS sequence or structural similarity

Genes annotated directly (6):
- Fabp1 (fatty acid binding protein 1): enables, ISO
- Npc2 (NPC intracellular cholesterol transporter 2): enables, IEA
- Osbp (oxysterol binding protein): enables, IBA; IEA
- Osbp2 (oxysterol binding protein 2): enables, IEA
- Osbpl9 (oxysterol binding protein-like 9): enables, IBA
- Scap (SREBF chaperone): enables, IEA; ISS

Further genes annotated to more specific terms (55):
- Osbpl7 (oxysterol binding protein-like 7)
- Gramd1a (GRAM domain containing 1A)
- Nfe2l1 (NFE2 like bZIP transcription factor 1)
- Apoa1 (apolipoprotein A1)
- Star (steroidogenic acute regulatory protein)
- Ptch1 (patched 1)
- Apoa2 (apolipoprotein A2)
- Prom2 (prominin 2)
- Scarb2 (scavenger receptor class B, member 2)
- Tspo2 (translocator protein 2)
- Soat1 (sterol O-acyltransferase 1)
- Gpr141 (G protein-coupled receptor 141)
- Smo (smoothened, frizzled class receptor)
- Insig1 (insulin induced gene 1)
- Syp (synaptophysin)
- Osbpl2 (oxysterol binding protein-like 2)
- Crp (C-reactive protein)
- Npc1l1 (NPC1 like intracellular cholesterol transporter 1)
- Sult2b1 (sulfotransferase family 2B member 1)
- Apod (apolipoprotein D)
- Stard4 (StAR-related lipid transfer domain containing 4)
- Osbpl1a (oxysterol binding protein-like 1A)
- Gramd1c (GRAM domain containing 1C)
- Gpr155 (G protein-coupled receptor 155)
- Cd81 (Cd81 molecule)
- Tmem97 (transmembrane protein 97)
- Osbpl10 (oxysterol binding protein-like 10)
- Stard3 (StAR-related lipid transfer domain containing 3)
- Gramd1b (GRAM domain containing 1B)
- Osbpl3 (oxysterol binding protein-like 3)
- Scp2 (sterol carrier protein 2)
- Ephx1 (epoxide hydrolase 1)
- Pmp2 (peripheral myelin protein 2)
- Minar2 (membrane integral NOTCH2 associated receptor 2)
- Anxa6 (annexin A6)
- Npc1 (NPC intracellular cholesterol transporter 1)
- Gas1 (growth arrest-specific 1)
- Sting1 (stimulator of interferon response cGAMP interactor 1)
- Osbpl5 (oxysterol binding protein-like 5)
- Vma12 (vacuolar ATPase assembly factor VMA12)
- Vdac1 (voltage-dependent anion channel 1)
- Stard3nl (STARD3 N-terminal like)
- Erlin1 (ER lipid raft associated 1)
- Stard5 (StAR-related lipid transfer domain containing 5)
- Cav1 (caveolin 1)
- Sidt1 (SID1 transmembrane family, member 1)
- Vdac2 (voltage-dependent anion channel 2)
- Ninj2 (ninjurin 2)
- Rorc (RAR-related orphan receptor C)
- Slc38a9 (solute carrier family 38, member 9)
- Rora (RAR-related orphan receptor A)
- Gpr183 (G protein-coupled receptor 183)
- Soat2 (sterol O-acyltransferase 2)
- Insig2 (insulin induced gene 2)
- Osbpl8 (oxysterol binding protein-like 8)
